microRNA set: C6orf106
Species: Homo sapiens
Database: miEAA, miRTarBase mature

microRNAs (48):
hsa-miR-1255a, hsa-miR-193a-3p, hsa-miR-8485, hsa-miR-766-5p, hsa-miR-3175, hsa-miR-6858-5p, hsa-miR-4644, hsa-miR-4330, hsa-miR-362-3p, hsa-miR-5688, hsa-miR-423-3p, hsa-miR-6738-5p, hsa-miR-4784, hsa-miR-3605-5p, hsa-miR-5739, hsa-miR-1914-3p, hsa-miR-212-3p, hsa-miR-5581-3p, hsa-miR-15b-5p, hsa-miR-195-5p, hsa-miR-10b-5p, hsa-miR-4709-5p, hsa-miR-3150b-3p, hsa-miR-6731-5p, hsa-miR-16-5p,
hsa-miR-484, hsa-miR-423-5p, hsa-miR-1228-3p, hsa-miR-193b-3p, hsa-miR-6510-5p, hsa-miR-6872-3p, hsa-miR-3184-5p, hsa-miR-3123, hsa-miR-4306, hsa-miR-8085, hsa-miR-483-3p, hsa-miR-7151-5p, hsa-miR-15a-5p, hsa-miR-6734-5p, hsa-miR-132-3p, hsa-miR-1255b-5p, hsa-miR-8064, hsa-miR-5194, hsa-miR-495-3p, hsa-miR-3928-3p, hsa-miR-329-3p, hsa-miR-4689, hsa-miR-185-5p
